cataract
Rattus norvegicus, Alliance of Genome Resources disease annotations

A lens disease characterized by clouding of the lens inside the eye which leads to a decrease in vision.

Identifier: DOID:83
Synonyms: cataracts; Lens Opacification; lens opacities; lens opacity; membranous cataract; membranous cataracts
Parent terms: is a monogenic disease; is a lens disease
Child terms with annotated genes: Kahrizi syndrome (1); Warburg micro syndrome (4); Vici syndrome (1); Nance-Horan syndrome (1); hypomyelinating leukodystrophy 5 (2); CASGID syndrome (1); ITM2B-related cerebral amyloid angiopathy 2 (1); neurodevelopmental disorder with cataracts, poor growth, and dysmorphic facies (1); cataract 47 (1); cataract 48 (3); foveal hypoplasia 1 (1); aniridia 1 (1); adult-onset myofibrillar myopathy 2A (4); Sengers syndrome (6); PHARC syndrome (1); Marinesco-Sjogren syndrome (1); congenital muscular dystrophy with cataracts and intellectual disability (1); cerebrooculofacioskeletal syndrome 2 (1); cerebrooculofacioskeletal syndrome 4 (1); neurodevelopmental disorder with microcephaly, cataracts, and renal abnormalities (1); 3-methylglutaconic aciduria type 7 (1); cataract 6 multiple types (1); cataract 34 multiple types (1); cataract 1 multiple types (1); cataract 27 (1); cataract 4 multiple types (3); cataract 2 multiple types (2); cataract 39 multiple types (1); cataract 42 (1); cataract 18 (1); cataract 12 multiple types (1); cataract 20 multiple types (1); cataract 41 (1); cataract 13 with adult i phenotype (1); cataract 46 juvenile-onset (2); cataract 38 (1); cataract 36 (1); cataract 30 (1); cataract 11 multiple types (1); cataract 16 multiple types (1); cataract 15 multiple types (1); cataract 14 multiple types (1); cataract 5 multiple types (1); cataract 21 multiple types (1); cataract 10 multiple types (1); cataract 43 (1); cataract 7 (3); cataract 45 (1); cataract 19 multiple types (1); cataract 33 (1); cataract 31 multiple types (2); cataract 9 multiple types (2); cataract 44 (1); cataract 22 multiple types (1); cataract 3 multiple types (1); cataract 17 multiple types (1); cataract 23 (1); cataract 40 (1); hereditary spastic paraplegia 9A (1); hyperferritinemia-cataract syndrome (10)
Evidence codes: IAGP association of genotype and phenotype; IDA direct assay; IEA electronic annotation; IEP expression pattern; IMP mutant phenotype

Associated genes (91):
- Adam10 (ADAM metallopeptidase domain 10): marker, IEP PMID:23941810
- Akr1b1 (aldo-keto reductase family 1 member B1): implicated, IDA PMID:17444799; IMP PMID:18452283 | implicated via orthology, IEA based on AKR1B1 (Hsa)
- Akr1b1-ps1 (aldo-keto reductase family 1, member B1 (aldose reductase), pseudogene 1): implicated via orthology, IEA based on AKR1B1 (Hsa)
- Akr1b1-ps2 (aldo-keto reductase family 1, member B1 (aldose reductase), pseudogene 2): implicated via orthology, IEA based on AKR1B1 (Hsa)
- Akr1b1-ps3 (aldo-keto reductase family 1, member B1 (aldose reductase), pseudogene 3): implicated via orthology, IEA based on AKR1B1 (Hsa)
- Aldh18a1 (aldehyde dehydrogenase 18 family, member A1): implicated via orthology, IEA based on ALDH18A1 (Hsa)
- Anxa1 (annexin A1): marker, IEP PMID:1385581
- Arl2 (ARF like GTPase 2): implicated via orthology, IEA based on ARL2 (Hsa)
- B2m (beta-2 microglobulin): marker via orthology, IEA based on B2M (Hsa)
- Bcor (BCL6 co-repressor): implicated via orthology, IEA based on BCOR (Hsa)
- Bfsp2 (beaded filament structural protein 2): implicated via orthology, IEA based on BFSP2 (Hsa)
- Brca2 (BRCA2, DNA repair associated): implicated, IAGP PMID:16964288; IMP PMID:16964288; IMP (Brca2<m1Uwm>) PMID:16964288
- Casp3 (caspase 3): marker, IEP PMID:23508955
- Casp9 (caspase 9): marker, IEP PMID:23508955
- Cat (catalase): marker via orthology, IEA based on CAT (Hsa) | marker, IEP PMID:21635889
- Cck (cholecystokinin): implicated, IDA PMID:16989746
- Ccl11 (C-C motif chemokine ligand 11): marker, IEP PMID:23049540
- Ccs (copper chaperone for superoxide dismutase): implicated via orthology, IEA based on CCS1 (Sce)
- Cdkn1b (cyclin-dependent kinase inhibitor 1B): implicated, IAGP PMID:12036912; IMP (Cdkn1b<em1Musc>) PMID:30893315; IMP (Cdkn1b<em4Musc>) PMID:30893315; 4 more
- Crim1 (cysteine rich transmembrane BMP regulator 1): implicated via orthology, IEA based on crim1 (Dre)
- Cryaa (crystallin, alpha A): implicated via orthology, IEA based on cryaa (Dre) | implicated, IDA PMID:15042443 | marker, IEP PMID:1424724; IEP PMID:19120020
- Cryab (crystallin, alpha B): implicated via orthology, IEA based on cryaba (Dre), cryabb (Dre) | marker, IEP PMID:19120020
- Cryba1 (crystallin, beta A1): implicated, IMP PMID:15721615; IMP PMID:17931883; IMP (Cryba1<Nuc1Dbsa>) PMID:15721615; 1 more | implicated via orthology, IEA based on CRYBA1 (Hsa)
- Cryba4 (crystallin, beta A4): marker, IEP PMID:10726880
- Crybb1 (crystallin, beta B1): implicated via orthology, IEA based on CRYBB1 (Hsa)
- Crybb2 (crystallin, beta B2): implicated via orthology, IEA based on CRYBB2 (Hsa); IEA based on CRYBB2 (Hsa), crybb2 (Dre)
- Cryga (crystallin, gamma A): implicated via orthology, IEA based on Cryga (Mmu)
- Crygc (crystallin, gamma C): implicated via orthology, IEA based on CRYGC (Hsa)
- Cryge (crystallin, gamma E): implicated via orthology, IEA based on Cryge (Mmu)
- Ctdp1 (CTD phosphatase subunit 1): implicated via orthology, IEA based on CTDP1 (Hsa)
- Cth (cystathionine gamma-lyase): implicated, IDA PMID:15683713
- Dkc1 (dyskerin pseudouridine synthase 1): implicated via orthology, IEA based on DKC1 (Hsa)
- Dnase2b (deoxyribonuclease 2 beta): implicated via orthology, IEA based on Dnase2b (Mmu)
- Far1 (fatty acyl CoA reductase 1): implicated via orthology, IEA based on FAR1 (Hsa)
- Fas (Fas cell surface death receptor): marker via orthology, IEA based on FAS (Hsa)
- Fdft1 (farnesyl diphosphate farnesyl transferase 1): implicated, IAGP PMID:16440058
- Fgf2 (fibroblast growth factor 2): marker via orthology, IEA based on FGF2 (Hsa)
- G6pd (glucose-6-phosphate dehydrogenase): implicated, IDA PMID:24886740
- Galk1 (galactokinase 1): implicated via orthology, IEA based on GALK1 (Hsa)
- Galt (galactose-1-phosphate uridylyltransferase): implicated, IMP (Galt<em3Mcwi>) PMID:31845342; IMP PMID:31845342 | implicated via orthology, IEA based on GALT (Hsa)
- Gclc (glutamate-cysteine ligase, catalytic subunit): implicated via orthology, IEA based on Gclc (Mmu)
- Gcnt2 (glucosaminyl (N-acetyl) transferase 2): implicated via orthology, IEA based on GCNT2 (Hsa)
- Gfer (growth factor, augmenter of liver regeneration): implicated via orthology, IEA based on GFER (Hsa)
- Gja3 (gap junction protein, alpha 3): implicated via orthology, IEA based on GJA3 (Hsa) | implicated, IAGP PMID:16271086
- Gja8 (gap junction protein, alpha 8): implicated, IAGP (Gja8<m1Cub>) PMID:18470322; IAGP PMID:12356818; IAGP PMID:18470322; 2 more | implicated via orthology, IEA based on GJA8 (Hsa)
- Gpx1 (glutathione peroxidase 1): implicated, IDA PMID:23194826
- Gsr (glutathione-disulfide reductase): implicated, IDA PMID:24530554 | marker via orthology, IEA based on GSR (Hsa)
- Gstm1 (glutathione S-transferase mu 1): implicated via orthology, IEA based on GSTM1 (Hsa)
- Gstm2 (glutathione S-transferase mu 2): implicated via orthology, IEA based on GSTM1 (Hsa)
- Gstt1 (glutathione S-transferase theta 1): implicated via orthology, IEA based on GSTT1 (Hsa)
- Hsf4 (heat shock transcription factor 4): implicated via orthology, IEA based on HSF4 (Hsa), hsf4 (Dre)
- Il18 (interleukin 18): marker, IEP PMID:18006521; IEP PMID:21591858
- Ints1 (integrator complex subunit 1): implicated via orthology, IEA based on ints1 (Dre)
- Jam3 (junctional adhesion molecule 3): implicated via orthology, IEA based on JAM3 (Hsa)
- Lim2 (lens intrinsic membrane protein 2): implicated via orthology, IEA based on Lim2 (Mmu); IEA based on LIM2 (Hsa)
- Lss (lanosterol synthase): implicated via orthology, IEA based on LSS (Hsa), Lss (Mmu)
- Maf (MAF bZIP transcription factor): implicated via orthology, IEA based on MAF (Hsa)
- Map2k1 (mitogen activated protein kinase kinase 1): implicated, IMP PMID:11222509
- Med27 (mediator complex subunit 27): implicated via orthology, IEA based on MED27 (Hsa)
- Mip (major intrinsic protein of lens fiber): implicated via orthology, IEA based on MIP (Hsa)
- Mir184 (microRNA 184): implicated via orthology, IEA based on MIR184 (Hsa)
- Mmp3 (matrix metallopeptidase 3): marker via orthology, IEA based on MMP3 (Hsa)
- Mthfr (methylenetetrahydrofolate reductase): implicated via orthology, IEA based on MTHFR (Hsa)
- Nfe2l2 (NFE2 like bZIP transcription factor 2): implicated via orthology, IEA based on NFE2L2 (Hsa)
- Nop10 (NOP10 ribonucleoprotein): implicated via orthology, IEA based on NOP10 (Hsa)
- Nop10l1 (NOP10 ribonucleoprotein like 1): implicated via orthology, IEA based on NOP10 (Hsa)
- Nr3c1 (nuclear receptor subfamily 3, group C, member 1): implicated, IMP PMID:12714641
- Ogg1 (8-oxoguanine DNA glycosylase): implicated via orthology, IEA based on OGG1 (Hsa)
- P3h2 (prolyl 3-hydroxylase 2): implicated via orthology, IEA based on P3H2 (Hsa)
- Pank4 (pantothenate kinase 4): implicated via orthology, IEA based on PANK4 (Hsa), Pank4 (Mmu)
- Pax6 (paired box 6): implicated via orthology, IEA based on PAX6 (Hsa), Pax6 (Mmu)
- Pgrmc1 (progesterone receptor membrane component 1): implicated via orthology, IEA based on pgrmc1 (Dre)
- Pik3c2a (phosphatidylinositol-4-phosphate 3-kinase, catalytic subunit type 2 alpha): implicated via orthology, IEA based on PIK3C2A (Hsa), pik3c2a (Dre)
- Pikfyve (phosphoinositide kinase, FYVE-type zinc finger containing): implicated via orthology, IEA based on pikfyve (Dre)
- Pitx3 (paired-like homeodomain 3): implicated via orthology, IEA based on PITX3 (Hsa)
- Pon1 (paraoxonase 1): marker via orthology, IEA based on PON1 (Hsa)
- Rbm24 (RNA binding motif protein 24): implicated via orthology, IEA based on rbm24a (Dre)
- Sipa1l3 (signal-induced proliferation-associated 1 like 3): implicated via orthology, IEA based on sipa1l3 (Dre)
- Slc2a3 (solute carrier family 2 member 3): marker, IEP PMID:12882795
- Slc33a1 (solute carrier family 33 member 1): implicated via orthology, IEA based on SLC33A1 (Hsa)
- Slc45a2 (solute carrier family 45, member 2): implicated via orthology, IEA based on slc45a2 (Dre)
- Slc9a1 (solute carrier family 9 member A1): implicated, IMP PMID:22407349
- Sod1 (superoxide dismutase 1): implicated via orthology, IEA based on SOD1 (Hsa)
- Sord (sorbitol dehydrogenase): implicated via orthology, IEA based on Sord (Mmu)
- Supt7l (SPT7 like, STAGA complex subunit gamma): implicated via orthology, IEA based on SUPT7L (Hsa)
- Tkfc (triokinase and FMN cyclase): implicated via orthology, IEA based on TKFC (Hsa)
- Trpm3 (transient receptor potential cation channel, subfamily M, member 3): implicated via orthology, IEA based on TRPM3 (Hsa), Trpm3 (Mmu)
- Vps13b (vacuolar protein sorting 13 homolog B): implicated via orthology, IEA based on Vps13b (Mmu)
- Wfs1 (wolframin ER transmembrane glycoprotein): implicated, IMP (Wfs1<em1Ptsn>) PMID:28860598; IMP PMID:28860598
- Xdh (xanthine dehydrogenase): marker, IEP PMID:25860848
- Xylt2 (xylosyltransferase 2): implicated via orthology, IEA based on XYLT2 (Hsa)

Further genes annotated to more specific terms (70):
Chmp4b Tdrd7 Slc25a5-ps11 Ftl1 Crygf LOC100360087 Tiam2 Agk Gemin4 Cryba2 Ftl1l1 Sirt1 Slc16a12 Col11a1 Hycc1 Slc25a5 Nat2 Ftl1l5 Slc25a31 Crygb Clpb Dnmbp Ercc1 Chmp4bl1 Unc45b
Rab3gap1 Itm2b Crygd Slc25a4 Opa3 Crybb3 Hycc2 Srd5a3 LOC100362384 Rab18 Fyco1 Epg5 Sil1 Rab3gap2 Wrn LOC102549852 Hspb6 Ftl1-ps14 Tbc1d20 Ercc2 Bfsp1 Nhs Atm Vim Nat1
Lemd2 Gstp1 Nat3 Hspa1b Mt2 Xrcc1 Foxe3 Ftl1l7 Crygs Gls Ftl1l6 Tiam1 Abhd12 Slc25a5-ps9 Inpp5k Ftl1l2 Hspb2 Epha2 Lemd3 Fto
